# I2 neuron

Organism: Caenorhabditis elegans
Source: WormBase anatomy annotations

Neuron class of two pharyngeal interneuron.

Genes expressed here (2):
- glr-8 (Ionotropic glutamate receptor L-glutamate and glycine-binding domain-containing protein): WBPaper00060815
- inx-19 (Innexin-19): WBPaper00060815

Further genes annotated to more specific terms (245):
ugt-26, nlp-7, ador-1, D2096.6, Y73B3A.2, tald-1, slt-1, ceh-54, lgc-15, let-522, sdz-3, fbxc-41, wrt-5, lgc-17, F26E4.7, ncam-1, srr-3, cutl-22, vab-10, C13E3.1, C25A11.10, nsy-7, pmr-1, C11H1.9, prx-1,
C13B4.1, cyp-33C8, unc-10, srb-16, nssp-13, ceh-74, E04F6.10, nhr-183, Y54G11A.4, glb-9, lgc-1, rig-1, F26F2.8, ceh-58, nlp-43, spi-3, unc-103, C17H11.1, unc-47, nhr-213, Y105C5B.30, exc-7, kcnl-3, adah-1, ceh-82,
prdx-2, F13H10.6, madf-8, gsr-1, Y66D12A.24, F56C4.1, kcnl-1, nssp-35, gnrr-4, ins-29, pros-1, F28F5.4, twk-30, flp-5, uig-1, nlp-3, ceh-41, nhr-186, lgc-50, ZK757.1, drn-1, enu-3.3, nhr-15, nssp-38, F46C5.2,
tba-2, prhg-1, nlp-59, lgc-14, clec-265, rplp-0, nhr-136, nlp-10, tsp-11, lgc-13, Y116A8B.4, ceh-44, tpa-1, dnj-25, ace-3, jkk-1, sdpn-1, sft-1, F29B9.5, mapk-15, srh-211, nssp-3, ensh-1, M176.4, nhr-219,
lgc-18, dpy-20, C06G3.3, lgc-19, F21A3.2, vamp-8, T01H10.11, Y22D7AR.6, R07B1.13, ntr-1, F07C6.4, ceh-21, C54E4.4, cyp-33C4, ric-19, aqp-5, nxnr-1, hot-3, nssp-82, F32D1.3, dct-16, T02D1.4, Y37D8A.6, cal-4, bigr-1,
flp-15, glb-30, npr-20, glb-32, R13H4.7, anat-1, ztf-14, glna-3, ZK1320.13, C01G5.25, npr-21, tat-2, F23H12.3, F54F12.2, Y73B3A.17, T25B9.3, npr-27, cpna-4, F30H5.5, glb-19, F30F8.9, lgc-29, Y105C5B.17, T10B10.8, R07B1.7,
prdx-6, ceh-2, glam-3, nlp-8, ceh-100, D1053.3, fbxa-72, nmgp-1, srbc-18, gst-5, K02E10.6, pnc-1, ceh-89, unc-86, glr-7, dop-4, ceh-34, F14B6.2, T25F10.4, ags-3, ceh-30, K11E4.6, nssp-20, ser-7, R02E12.12,
ceh-14, C18G1.1, srx-22, gur-3, R10H10.4, unc-105, psr-1, eya-1, flp-34, T27E4.7, nlp-79, lgc-16, alr-1, C09G1.4, F46A8.13, klp-6, nlp-68, F46A8.8, fbxc-57, C37C3.12, ceh-88, srx-45, crim-1, glct-6, ceh-38,
nhr-125, ceh-48, cpd-2, pkc-2, ceh-32, ncx-1, ocr-3, ceh-79, F35C8.9, ZC443.2, srab-4, glb-16, srr-4, R07B1.11, T27E4.19, kqt-1, nhr-58, tag-120, rig-5, amx-2, C10E2.5, psd-1, F41C3.8, F16F9.1, W04A4.6,
F59B10.5, npr-22, ceh-39, pgph-2, T07D4.2, F20A1.2, eat-4, F54D1.6, ins-10, rga-6, gcn-1, Y116A8C.29, pqn-36, srbc-19, T27A1.2, C07C7.1, F54B8.4, ZK616.1, C04E6.7, nhr-194

Identifier: WBbt:0003645
Parent terms: is a pharyngeal interneuron; part of metacorpus
Child terms with annotated genes: I2R (104); I2L (246)
